# LIM domain binding

Organism: Macaca mulatta
Source: Gene Ontology annotations
Aspect: molecular function
Evidence codes: IEA electronic annotation

Binding to a LIM domain (for Lin-11 Isl-1 Mec-3) of a protein, a domain with seven conserved cysteine residues and a histidine, that binds two zinc ions and acts as an interface for protein-protein interactions.

Genes annotated directly: enables, IEA (5):
ACTN2, LDB1, LDB2, RIPK2, TLN1

Identifier: GO:0030274
Parent terms: is a protein domain specific binding
